wound healing, spreading of cells
Macaca mulatta, Gene Ontology annotations

The migration of a cell along or through a wound gap that contributes to the reestablishment of a continuous surface.

Identifier: GO:0044319
Synonyms: cell migration involved in wound healing epiboly
Parent terms: is a cell migration; part of epiboly involved in wound healing
Child terms with annotated genes: wound healing, spreading of epidermal cells (10)
Aspect: biological process
Evidence codes: IEA electronic annotation; ISS sequence or structural similarity

Genes annotated directly (2):
- RHOA (ras homolog family member A): involved in, ISS
- RHOC (ras homolog family member C): involved in, ISS

Genes annotated directly: involved in, IEA (7):
PDPN, DDR1, CD44, ARHGAP35, FLNA, CARMIL2, PDCD10

Further genes annotated to more specific terms (10):
- ACVRL1 (activin A receptor like type 1)
- ADAM17 (ADAM metallopeptidase domain 17)
- ARHGAP24 (Rho GTPase activating protein 24)
- COL5A1 (collagen type V alpha 1 chain)
- HBEGF (heparin binding EGF like growth factor)
- ITGA5 (integrin subunit alpha 5)
- LRG1 (leucine rich alpha-2-glycoprotein 1)
- MMP12 (matrix metallopeptidase 12)
- PLET1 (placenta expressed transcript 1)
- WNT7A (Wnt family member 7A)
